# midgut muscularis

Organism: Mus musculus
Source: Alliance of Genome Resources curated wild-type expression
Aspect: anatomical structure

Genes expressed here (1):
- Tgfbi (transforming growth factor, beta induced): (TS23, RNA in situ) PMID:10913330

Identifier: EMAPA:27141
Parent terms: is a gut muscularis; part of midgut
